Organism: Homo sapiens
Source: Probes & Drugs

Targets (11):
- DRD2 (dopamine receptor D2): biochemical pActivity 8.29
- CHRM2 (cholinergic receptor muscarinic 2): biochemical pActivity 7.55
- CHRM4 (cholinergic receptor muscarinic 4): biochemical pActivity 7.74
- CHRM1 (cholinergic receptor muscarinic 1): biochemical pActivity 7.96
- CHRM3 (cholinergic receptor muscarinic 3): biochemical pActivity 7.66
- CHRM5 (cholinergic receptor muscarinic 5): biochemical pActivity 7.6
- HTR7 (5-hydroxytryptamine receptor 7): biochemical pActivity 8.28
- DRD1 (dopamine receptor D1): biochemical pActivity 6.6
- HTR6 (5-hydroxytryptamine receptor 6): biochemical pActivity 8.51
- HTR2A (5-hydroxytryptamine receptor 2A): biochemical pActivity 9.41
- DRD4 (dopamine receptor D4): biochemical pActivity 9.19

Compound: CHLORPROTHIXENE
